Organism: Aspergillus nidulans FGSC A4
Source: Gene Ontology annotations
Aspect: molecular function
Evidence codes: IBA biological aspect of ancestor; IEA electronic annotation

Genes annotated directly (1):
- ANIA_07715: enables, IBA; IEA

GO term: dolichyl-phosphate beta-glucosyltransferase activity
Catalysis of the reaction: UDP-glucose + dolichyl phosphate = UDP + dolichyl beta-D-glucosyl phosphate.
Identifier: GO:0004581
Parent terms: is a UDP-glucosyltransferase activity
